Organism: Homo sapiens
Source: Enrichr library Rare Diseases AutoRIF ARCHS4 Predictions
Set type: genes associated with a disease
Resource: https://amp.pharm.mssm.edu/geneshot/

Genes (200):
ABCD1 ABHD12 ACP2 ACP5 ADAP2 AF196972.3 AF241726.2 AHSP AKT1S1 AMDHD2 AMPD3 ANK1 AP004290.1 AP1B1 ARAP1 ARHGEF2 ARPC4 ATF5 ATP6AP1 BAX BCAP31 BCL2L1 BET1L BLVRB C1QA
C1QC CAPG CCDC61 CCDC71 CCL2 CCR1 CD14 CD163 CD180 CD19 CD40 CD63 CD68 CD79A CD84 CEBPB CH507-9B2.1 CMKLR1 CNPPD1 COLGALT1 CREG1 CSF1R CSK CTSD CTSH
CTSL CTSZ CYBA CYP1B1 DCAF12 DHCR7 DPP7 EHBP1L1 EMILIN2 ENG EPB41 EPB42 ERMAP FBXO7 FCER2 FCGR2B FCGRT FCRLA FERMT3 FOLR2 FPR3 FTH1 FTL FUCA1 GM2A
GNB2 GRB2 GRINA GRN GSR GYPA HBM HEMGN HEXB HK1 HMBS HMOX1 HPS1 IFI30 IFIT1B IL4R INSIG1 INTS5 IRAK1 IRF5 KCNK13 KCNN4 KRT8P30 LAMP1 LAPTM5
LGMN LHFPL2 LILRB4 LILRB5 MAN2B1 MAP2K3 MAPKAPK2 MARCHF8 MGAT1 MKNK2 MMP19 MMP9 MOB3C MPP1 MSC MVD MYO9B NAGLU NEK6 NFKB2 NFKBIE NINJ1 NPC2 NPL NR1H3
NRROS NUCB1 OGFR OLFML2B OSBP2 OSGIN1 P2RY6 PAX5 PGD PI4K2A PIM1 PLA2G7 PLD3 PLEKHM2 PLEKHO2 PLXND1 PNPLA6 PPP6R1 PSAP RAB20 RAB35 RAB3IL1 RAB5C RAB7B RAPGEF1
RBM38 RELB RILP RNASE1 RNF10 RNF123 RNH1 RP11-242D8.3 RP11-295K3.1 RP11-343C2.11 RUBCNL SCAMP2 SEPTIN9 SIGLEC1 SLAMF8 SLC15A3 SLC25A37 SLC2A6 SLC36A1 SMARCD2 SPHK1 SPTA1 SQSTM1 SRC SRXN1
STAB1 STK40 TALDO1 TFEB TFRC TLN1 TM4SF19-DYNLT2B TMEM51 TNIP1 TNS3 TPCN1 TPRA1 TRAK2 TREM2 TRIM10 TSPO2 UNC93B1 USF2 USP12 VAC14 VPS37C VSIG4 WDFY4 WDR81 XPO7

Set: Keratolytic winter erythema
